Ovarian adenocarcinoma
Homo sapiens, Enrichr library DisGeNET

Set type: genes associated with a disease
Resource: https://www.disgenet.org

Genes (69):
GRIA2, PHB1, PITX2, TP73, ICAM1, NR3C1, ABCC3, VTN, ABCB1, HEY, COP1, POLG, ABCC1, THY1, ABCF2, CCL2, HMGA1, PADI4, SPARC, NEURL1, TFPI2, CCDC88A, PTGS2, INHBA, TIPE2,
ARHGAP24, FGF2, IFNA1, VASH2, CDH1, ERBB2, IL1B, NEU3, BRCA1, IFNA13, NOTCH3, AKR1B1, TBC1D9, MSH3, TRPC6, IFNAR1, ZEB2, PSEN1, CXCL12, MDM4, NPM1, CHPT1, FGF16, DHDDS, IL1A,
SOAT1, ANGPT1, EPCAM, DCC, SKP2, TEAD1, TWNK, SOX2, KIFC1, MLH1, TP53, APEX1, TBC1D8, CXCR4, CARD16, GULP1, NEU1, MET, ESR1
